Organism: Homo sapiens
Source: Harmonizome dataset CTD Gene-Chemical Interactions
Set type: chemical
Association: gene-chemical associations by manual literature curation
Measurement: association by literature curation

Genes (20):
MAPK1, BACE1, CASP9, TRPV1, PPP1R14A, ADAM10, PRKCE, MAPK3, PPP1R12A, RHOA, PRKCD, ADAM9, SLC22A9, PSEN1, PRKCA, CDKN1A, APP, TAC1, PRKCZ, MYL9

Gene set: Phorbol 12,13-Dibutyrate
Link: http://ctdbase.org/detail.go?type=chem&acc=D015240
